# proline dipeptidase activity

Organism: Homo sapiens
Source: Gene Ontology annotations
Aspect: molecular function
Evidence codes: IDA direct assay; IEA electronic annotation

Catalysis of the reaction: H2O + a dipeptide with proline at the C-terminal = L-proline + a standard alpha amino acid.

Genes annotated directly (1):
- PEPD (peptidase D): enables, IDA PMID:17081196; IDA PMID:35165443; IEA

Identifier: GO:0102009
Parent terms: is a dipeptidase activity
